Organism: Homo sapiens
Source: Rat Genome Database disease ontology annotations
Evidence codes: IAGP association of genotype and phenotype; ISO sequence orthology

Genes annotated directly (4):
- SNCB (synuclein beta): ISO PMID:12657883
- SNCA (synuclein alpha): ISO PMID:12657883
- HEXA (hexosaminidase subunit alpha): IAGP from ClinVar PMID:28492532
- GM2A (ganglioside GM2 activator): IAGP PMID:10364519

Further genes annotated to more specific terms (2):
HEXB, CCL3

Disease: GM2 gangliosidosis
A gangliosidosis that is characterized by excessive accumulation of ganglioside GM2 and related glycolipids in the lysosomes.
Identifier: DOID:3321
Synonyms: G(M2) Gangliosidoses; GM2 gangliosidose; GM2 gangliosidoses; GM>2< gangliosidosis
Parent terms: is a gangliosidosis
Child terms with annotated genes: Tay-Sachs disease (2); Sandhoff disease (2)
